Organism: Homo sapiens
Source: Enrichr library DisGeNET
Set type: genes associated with a disease
Resource: https://www.disgenet.org

Genes (62):
CXCR4 CXCL10 PRF1 CNBP UBB PHF1 DEFB103A NOS2 APOE NOTCH4 FUS XBP1 NT5C1A SQSTM1 KCNH8 TARDBP BACE2 TREX1 HLA-B CD47 H1-0 MSTN TTR LOC102723996 PRSS55
SERPINA3 BACE1 SOD1 TLR9 MYH2 DEFB103B CXCL11 ELK1 CST3 APP DDIT3 RIMS2 THBS1 HLA-DRB3 ICOSLG TLR3 FST KCNH4 TIMP1 CXCR3 HLA-DRB1 H2AX IL1B OPTN NBR1
ISYNA1 CXCL9 SPZ1 GNE MAPT PRNP TLR4 BTNL2 ATF4 TOMM40 CRISP2 ATF6

Gene list: Inclusion Body Myopathy, Sporadic
